prefoldin complex
Sus scrofa, Gene Ontology annotations

A multisubunit chaperone that is capable of delivering unfolded proteins to cytosolic chaperonin, which it acts as a cofactor for. In humans, the complex is a heterohexamer of two PFD-alpha and four PFD-beta type subunits. In Saccharomyces cerevisiae, it also acts in the nucleus to regulate the rate of elongation by RNA polymerase II via a direct effect on histone dynamics.

Identifier: GO:0016272
Parent terms: is a protein-containing complex
Aspect: cellular component
Evidence codes: IBA biological aspect of ancestor; IEA electronic annotation

Genes annotated directly (3):
- A0A8W4F9H7: part of, IEA; IBA
- PFDN6 (prefoldin subunit 6): part of, IEA; IBA
- PFDN2 (prefoldin subunit 2): part of, IEA; IBA

Genes annotated directly: part of, IEA (5):
PDRG1, PFDN4, VBP1, A0A8W4FE10, PFDN1
